Organism: Homo sapiens
Source: DisGeNET, curated associations
Class: Disease or Syndrome

Associated genes (4):
- CCND2 (cyclin D2): score 0.50; CTD, ORPHANET; 2 papers
- PIK3R2 (phosphoinositide-3-kinase regulatory subunit 2): score 0.50; CTD, ORPHANET; 2 papers
- AKT3 (AKT serine/threonine kinase 3): score 0.50; CTD, ORPHANET; 1 papers
- PIK3CA (phosphatidylinositol-4,5-bisphosphate 3-kinase catalytic subunit alpha): score 0.30; CTD; 1 papers

Disease: Megalanecephaly Polymicrogyria-Polydactyly Hydrocephalus Syndrome
UMLS: C1863924
